Disease: Brugada syndrome 2
Species: Danio rerio
Database: Alliance of Genome Resources disease annotations
Description: A Brugada syndrome that has material basis in heterozygous mutation in the GPD1L gene on chromosome 3p22.
Identifier: DOID:0110219
Synonyms: BRGDA2; GPD1L-RELATED CONDITION
Parent terms: is a Brugada syndrome
Evidence codes: IEA electronic annotation

Associated genes (1):
- gpd1l (glycerol-3-phosphate dehydrogenase 1 like): implicated via orthology, IEA based on GPD1L (Hsa)
